GO term: nucleologenesis
Species: Saccharomyces cerevisiae S288C
Database: Gene Ontology annotations
Description: A cellular process that results in the biosynthesis of constituent macromolecules, assembly, and arrangement of constituent parts of a nucleolus, a small, dense body one or more of which are present in the nucleus of eukaryotic cells.
Identifier: GO:0017126
Synonyms: nucleolus biogenesis
Parent terms: is a nucleolus organization; is a cellular component biogenesis
Aspect: biological process
Evidence codes: IMP mutant phenotype

Genes annotated directly (1):
- TGS1 (RNA methyltransferase): involved in, IMP PMID:15340060
